# Slc15a5

Organism: Mus musculus
Source: miEAA, miRTarBase mature

microRNAs (4):
- mmu-miR-675-3p
- mmu-miR-297b-5p
- mmu-miR-297c-5p
- mmu-miR-297a-5p
